Gene list: Ventral posterolateral nucleus of the thalamus, parvicellular part
Species: Mus musculus (genes given as human orthologs)
Database: Harmonizome dataset Allen Brain Atlas Adult Mouse Brain Tissue Gene Expression Profiles
Set type: tissue
Association: gene-tissue associations by differential expression of gene across tissues
Measurement: gene expression by in situ hybridization

High expression (797):
TFCP2L1, IL1B, TMEM139, FOXC1, ZNF585A, CAPN10, ADGRF5, TSGA13, PPARD, AKAP8, IFT57, RASSF10, FBXO9, FAM110B, IL9R, MPV17L2, ADAMTS15, RHOU, MRPS9, MRPL3, RAP1GAP, DLST, DNAAF19, ZFAT, DCTN2,
RCC2, TP63, SPTLC2, ABHD12B, HEXIM1, ZNF182, HAGH, C1orf50, BHLHE23, EML3, YBEY, GPR12, SYT9, XYLT2, ABCF1, CD47, TBC1D19, GUCA2A, SSPN, PRSS27, IYD, FHDC1, ATXN7L2, GJC1, FRAS1,
CSE1L, NCAPG, PRSS37, ARL14EPL, PARP2, TNNT1, ZNF804A, RAB37, INA, ZSCAN21, MPHOSPH9, ANKLE1, VANGL1, NSMF, UBE3D, CNOT9, HNF1A, CRYBG1, SH3D19, SOCS6, GDF11, THEMIS, CLMB, ATP5MC3, PTPN7,
BUD23, FRYL, RTTN, EHBP1, CIT, ITGB3, NHLRC3, SLC25A37, MTMR7, PPM1H, CACNB2, PCDHB3, RNF122, IFT43, TRPM2, PTPN3, CLDND2, PALS2, CAMK1D, GFRA4, TENT4B, KLHDC9, MEX3C, KHDC4, PLCB4,
FAM13C, TH, CLPX, ADARB1, UXS1, MYLK4, ETFDH, GDPD5, CATSPERZ, AMOTL1, SECISBP2L, SLC25A41, SLC35E2B, MCU, PCDHA1, KDM3B, FPR2, TMEM167B, JAG1, POR, SLC10A2, SRXN1, SLC6A13, TFF1, SNAPC5,
SYNJ2, UBE2W, TXNRD1, ARHGAP29, SFTPD, BACH2, CIDEC, GGT7, CFTR, FABP1, INCA1, MLEC, PPP2R5D, CTHRC1, GABBR2, UGT2A1, CFAP221, PLA2G1B, LAMP2, CCDC191, CCL25, ZBTB38, SASH1, GLYAT, CHRNB2,
TMEM243, TUBGCP5, FN3K, PTPN4, SLC9A1, SKIC3, RABGEF1, WWP1, GMNC, LOXL4, PEX2, NARF, DEPDC5, TMEM102, OR1J1, TTLL7, TIPRL, RGP1, VSX1, IRAG1, PRDX2, MEGF9, TSPAN14, EXTL3, ARL14EP,
BICDL1, LCN8, USP13, C4orf51, PRDM15, RELL1, LRTM2, KCNC2, MB21D2, ABRA, GPR107, DIXDC1, ATP11C, OPN3, CARF, SPNS3, LDHC, TMEM131, ORC4, CPLX1, NRL, C11orf52, RHOB, BICDL2, TSKS,
ADARB2, HHATL, FAM20C, CBX8, CCDC81, PPP2CB, USF3, DHX36, MPC2, CLPSL2, AKAP6, KAT14, CENPL, MYO5A, TNFRSF11A, MIS18BP1, RGS8, BRIX1, GCDH, MRPL57, ATP6AP2, AP4B1, GLRX, PDP1, FUNDC2,
FADS6, ZKSCAN3, CCDC47, ACKR3, TIMM23, CHAF1A, BCOR, QRFPR, AFAP1, SYTL3, TEAD4, BNIP2, TMEM60, ZIC4, PRDM6, VAC14, FEZ2, PKD2, KCNJ9, OR13C8, FAM185A, EEF2KMT, DPP9, GARRE1, ADAMTS19,
SLC23A2, ENTREP1, SHD, BTBD2, PSMB9, SKA2, SPOCK3, PRDX5, CNKSR1, CACNA1C, SLCO1B3, SERPINE1, ZNF689, NECAB3, UNC45A, EML1, FCAMR, SNAP23, RECQL4, PALM2AKAP2, SLITRK3, CHEK2, B4GALT5, ASPRV1, FES,
ITGA7, NLRC3, LRR1, EPS8L2, MRPS11, ST6GALNAC3, ZNF394, P2RX1, YWHAQ, SPIRE1, GNGT2, ENO3, CLMN, NEURL4, CDK2, CDYL, FZD6, SOX21, ZNF235, USP48, OSBPL3, TGFB1, MCF2, RPGR, GSS,
CFAP20DC, FUT9, COLGALT2, MAP3K21, DSG4, KRT31, CPA2, GATC, INO80C, VIRMA, LOXL3, NRIP3, ALX4, PCCB, REEP2, VCPIP1, TBC1D25, ACOT13, GABRA4, PYGL, SLC45A4, TBC1D14, C5orf63, CCDC87, RIIAD1,
WDR41, RMND5A, SOWAHD, SLC22A2, IRAK4, NUDT1, ILDR1, SERGEF, SIAH1, TIMM10B, SEMA4F, LPCAT4, ATP2A2, MS4A2, STPG4, KRT82, DGAT1, TPGS1, ACAD11, ST6GALNAC1, UNC5C, IFT122, ADAM32, ZNF513, GEMIN8,
SEMA4B, PBK, LRRTM1, TTC5, PTPRJ, LHFPL6, MDH1, ARID5A, RNF8, PDZD8, TBP, BOD1L1, SUN5, RANBP17, CGA, GCGR, PLEC, LSM11, COQ9, RRP9, SCUBE2, ADPGK, NOPCHAP1, RNF151, DYNLT1,
CTPS1, METTL1, DCLK2, BPGM, MEDAG, TGM5, KCTD5, GALNT9, SMARCA4, CBR4, XAF1, TSPEAR, UPF3B, BPIFB3, CHST9, TSPAN11, RAI1, OAZ3, CNKSR3, C1orf74, EVA1C, SPACA4, ISG20, IRS2, ARL3,
NUP210L, ZNF704, ASPG, SACK1C, PLIN1, ARF4, C6orf15, GABRD, VAMP3, MRPL49, ECHDC1, HSD17B1, ABCA9, GET3, MIEF2, CCM2, ORC3, POM121L2, TBK1, NFKBIB, CMC1, STAR, EFNA4, TAFA4, NTMT1,
VASH2, F2R, TSG101, MANBA, CNNM2, MED17, ENAH, RGR, LPP, INTS4, TNFRSF14, DUSP12, TINF2, TUBB2A, TOPBP1, MYRF, OCA2, AGFG1, CBX1, ARHGAP12, SPOCK1, OGFRL1, ITGA2, ZBTB43, ITGAE,
FSCN1, CSTA, PLEKHA3, MTHFD1, ATAD5, MYO1B, CTNNBIP1, LENG1, NOL9, COL6A6, ERO1B, NOXA1, LY75, VSIG2, TACC3, RBMS1, LAMC3, PROKR1, PWWP2B, ABCA1, IMPA1, NUDT13, GPRC6A, FAM174A, RXYLT1,
C1orf210, IL12B, RMI1, GADD45B, TREML2, CCDC70, WDR37, PHTF1, CBX4, KCNMB3, MOGS, PXMP4, LCP2, SLC45A1, RFT1, UROS, NPM2, HYCC1, NEUROG1, PPM1L, CLEC12B, RNASE9, DRD3, PPP2R2D, TRIM54,
PEAK1, SEC14L4, CDAN1, TP73, CLEC16A, ZGRF1, HSF2BP, FANCL, KNDC1, NSF, SLC39A2, MRM2, TRMT10B, NADK2, ANAPC1, RBM41, UBE4A, WDR91, COX14, FAABTP, TONSL, IL17RB, SLC4A9, CADM4, HPN,
PHAF1, WNT3, AKAP13, CENPP, NDUFAF4, NCS1, AAR2, GABRB2, TEDC2, BRAF, KCNJ2, HOMER2, ITGB1BP1, SIRT7, VCF1, TDRD9, LAMB1, DYNLT5, RTF2, ZMYND19, RAD54L2, TMED6, MGAT5, CHIT1, NGRN,
ZMAT4, MRPL30, DYNC2I1, PCNX1, C9orf152, RTN4, TMEM170A, TWNK, CHRNA4, ASAP2, SPATA3, KIF1A, STOML3, PIK3R2, MADD, ZNF266, NOP14, NSMCE2, RLIG1, NDUFS3, DDX41, AREG, GOT2, KCNH6, FGD3,
ARSA, TOR1B, ITPRIPL1, WRAP73, ZNF296, DSC1, FGF16, TMEM41A, RNF213, DUSP22, ATG4A, MAPK8IP1, KBTBD4, LYRM9, CCDC136, RASGEF1B, S100G, CCNJ, SHISAL1, HGSNAT, INSYN1, PCDH9, MGST3, CGAS, CEND1,
SPIRE2, TEX35, GKAP1, ZCCHC4, ANKRD16, KRT34, USF1, ELAVL2, PLEKHM2, ADRB1, IL1RAP, SHROOM4, SOCS2, WDR44, MYL6B, PLEKHD1, CABCOCO1, RNF6, MSX1, VGLL1, UNC45B, LSS, RNF112, AGPAT5, PRKCD,
SRPK2, TVP23A, PCDHB16, SERF2, PI4K2B, MYH3, PHAX, LEF1, LYPLA2, INPP5D, RGS16, SFXN2, WNT3A, NPB, NEFH, CDNF, KRT14, BLTP2, RNF212, PNPLA3, STIL, CDC42BPA, PRSS41, SIX6, RORA,
TAB3, EPN3, PEX5L, NIPSNAP2, HOXC11, ZNF106, JAM3, COL24A1, DDX24, ARHGEF18, ICE2, NCAPD3, AKR1E2, MYBPH, CFAP119, RECQL, GTF2IRD1, CENPT, RHBDL2, SLC7A2, CCDC9B, C16orf95, DHRS13, SACK1G, DYDC1,
YIPF1, NCEH1, THNSL2, ABCC8, NME6, CCDC90B, ZNF219, CLMP, SLC25A38, CKAP4, PAQR8, NCBP3, BLTP3B, KCNA4, MRPL51, WIPI1, RIT1, SDK2, SURF6, SORBS1, NDUFA5, CTSF, VWC2, KLHL41, SEC31A,
ELP5, PLEKHG1, RCAN2, MRS2, DIPK1B, RAB44, PPARA, LRRIQ3, ICAM4, SEMA4D, RBM48, RASL12, ARHGEF2, ALDOB, OR1L6, ZNF524, HRH3, SLC28A3, PLA2R1, SLITRK6, BATF, RAB11FIP5, PRAF2, TFAP2E, GTSF1,
COG6, ZFP90, NAGS, NKAPD1, PRPF8, ROR1, CCNG1, NTNG1, RAB4A, WDR4, CLRN1, DDR2, GALR2, GALK2, DNAJB8, GRK3, NDUFS4, DDHD1, SNCAIP, IGHMBP2, NUDT4, LRTM1, PHLPP1, MAP2K4, GATA1,
TXK, LIN28A, ATP5PD, CCR2, TTC8, SLITRK1, ENTPD7, NUDT19, LENG9, NKAIN1, STAT6, FSAF1, BRINP1, CDKL5, KLF8, KLHL25, TCTN2, GTF3A, REM1, CASQ1, XKR6, CDK15, SLC2A9, FKBP14, CBY2,
MIF4GD, SCAMP2, TEPSIN, CHRNE, PDCD1, CTC1, ADCY8, OR51B6, TAF1, SHC3, TCF7L1, SLC12A8, PPP4R4, FAR2, KCNJ3, PDIA5, PPP4R1, GBA2, KLF3, ABCF2, TDP2, SAMD5

Low expression (618):
LRRK2 C1QTNF9B SMOC2 GREB1L LAYN GALC STOM TOR3A XRCC4 RNF41 NRAS TAAR2 EID2B ERCC6L STMND1 B3GNT2 COX4I2 ARHGAP33 CFI GLOD5 SLC44A5 PRSS22 TMEM217 FREM2 EML5
MPP4 SMAGP OR56A4 SLC35D4 PSMD12 PLPPR1 XKR7 FUNDC1 LAMA3 PRKAA2 GPRIN1 CROCC C1orf21 CTDSPL F9 IQSEC3 TMEM91 STX19 MMP17 FANCD2OS PAK6 SLC60A2 SLC35D1 C12orf56 ZNF711
TRIP6 B3GALT1 TMEM178A FASLG MRGPRX3 RFX3 SPACA9 NEURL1 ACBD7 RAPGEF4 ATF5 TSN CCDC71L FXYD1 CCDC171 KLK7 CNOT8 SP110 CNPY1 SSH2 AFDN ABHD5 MARCHF4 ALDH4A1 WSCD2
DENND6A GBP6 FSCN3 STAG1 MESP2 ZNF697 NUP153 SLC15A3 ACAT2 LRIT1 DDX6 RPS6KA2 LEO1 PRKCA SSBP3 CUL4B MAN1A1 FASN STON2 DNAJC9 KLHDC8B SCML4 HPS4 KDM5C PLA1A
ATP10B SLAMF9 AKR1B1 RPS10 POLR3G LRRC58 LACC1 CCDC73 TAOK2 DNAJC17 FSIP1 MORC4 RILPL2 ITGB5 PLK5 GMPPB FDFT1 DGKD PRLHR HSPB2 CSHL1 SLC39A6 CFLAR PEX11B GALNT2
ADGRA3 IL16 MRPS18C EPB41L1 ERP29 GNS TLL1 ADORA2B NUBP2 AP3B1 MOB1B NAGK KRT39 IL24 CLEC1B FGF5 WDR12 FIBCD1 TMTC1 ROBO2 ARHGAP20 SLC25A18 NUMBL CD53 CRIP3
PSMB6 ZIC2 STK32B TRIM66 CLDND1 TCHHL1 COA4 SYT17 THBS2 LRRC30 STARD7 KRT73 LAMC2 EIF3K RGMA SOWAHA PHF7 TMEM97 PDAP1 FCRLA HM13 CMIP CHERP RHBDF1 C5AR2
COL9A2 PTS TMEM109 ZNF780A OR4D6 RGSL1 KRTCAP3 SCGB3A1 RNPS1 ROBO4 ACTL6B RPS17 HFM1 FOXD1 SDR42E1 DRC10 MRPL40 ZMYM3 ERAP1 NYNRIN XBP1 PGC TRPC5 ETFB SYT10
TERF2 GARIN5A LRRC73 SCPEP1 MRGPRX4 ZBTB7C RABL3 CYP24A1 CHST14 SERP2 PFDN4 RBM47 NMUR2 RYR2 CD86 CACNA1E PRPF38B FKBP11 METTL3 BORCS5 OPHN1 CYP26A1 COL4A6 ZFP82 RHBDL3
OTOG ZNF277 MUSK GALNT15 KLHL7 RSAD2 AADACL4 SLC9A9 IGFBP6 CTBP2 SEMA6C SLAIN2 KIAA1549L SMAD3 SAMSN1 TRIM6 ATP6V0A4 PTN CDKL4 ATF6 IGFBPL1 RAPGEF5 BIK AKAP8L CCDC138
SLC46A1 ALOX12B MFSD11 PEX26 DPYD CCS DDX20 CTSK TBL1X ADD2 ZMIZ1 LMNB2 PCGF1 CADM1 PRDM16 BPIFA3 ZC3H12B PNMA3 DTNA TEX55 F13A1 FBXL19 CENPN TBC1D24 UTS2B
GOLGA7B TEX22 BTBD9 MAST3 ADAMTS12 TRMT112 LZTFL1 ACVR2A PCSK5 MGAT2 VIT TFAP2B LARP1 SEC16A TIMM17B DNTTIP2 CD7 KCNG1 OR10W1 CTXN2 GATA4 C4orf46 ANKRD6 MGME1 EPHX1
SURF4 TIGD3 DBT TESK1 DLGAP2 MMD2 CEP162 SFRP1 ADAM18 TATDN3 PANX1 TMEM121 FJX1 ZNF627 POLI TMCO4 ACTN1 VRK1 INSM2 FCHO2 KCNMB2 SELPLG PLCB3 RCOR2 G6PC1
LOC102723899 FAM217A CHMP2A AVPR2 ACKR2 DIP2C PTPRR CADPS2 SPMIP8 RPRM MAST2 RNF38 NTN3 SETDB2 RFX6 ATL2 BARHL2 ANTXR1 ARHGAP17 ISLR PGM2 PCDH17 PLAC8L1 PDIA4 PIEZO2
TMEM35A LTC4S RPP25L SNX17 METTL18 ST3GAL1 HSH2D PAGR1 CD79A KCNT1 GRIK3 RASA2 OR13D1 TMEM52 SMOC1 NID1 HSF2 RHBDF2 SPNS2 CCDC122 TBX10 ZEB2 PARD3B TEX44 MC3R
DYNC2LI1 GDF10 FRAT2 UTP18 RBP1 PSMF1 PROK2 IGF2R ATP13A3 DAB1 HUS1 CENPH SGSM2 MCM6 AOX1 DKKL1 PUS7L MFAP5 TRAT1 IGLON5 CHPT1 BAIAP2 ADCYAP1R1 PGRMC2 STXBP5L
LHX9 ZC3H12C CACNB1 GSE1 LRRC8A ABHD14A ANKRD35 ODF2 IL1RAPL2 RELN PRSS42P BOC ANXA7 KIRREL2 CHST15 TMED3 PSD HNRNPF UBE2C RALGAPB ABCA12 DLG1 IGFBP5 LPXN TSACC
CYP2C18 FABP6 COMMD1 S1PR4 C1GALT1 KDM5D PIM1 FAM217B TAP2 NFYA GORASP1 B2M IGSF21 RABGAP1 CNOT4 DNAH11 GLIS3 PHC2 KLHL34 CBLIF CASTOR2 HSPB6 PCDHGA1 CCSER1 SLC23A3
MAPK15 ACAA2 TAS1R1 TMEM95 CELF4 PFKFB4 DCHS1 ALPK3 TYMP DRD1 TMCO1 TAGLN2 CNTF RPS12 MNT BSDC1 VPS26B ESR2 HYPK CCNK TOM1L1 TTR VSTM4 NLGN2 KRT32
PALM3 SUSD3 TMEM135 SLC35E3 POLR2E HPCA BTG2 UHRF2 TSR3 FOSL1 MESD FOSB USB1 NGEF LOC728637 PTGR1 TMEM138 TMEM215 PIGF CCDC182 TMEM121B MRPS6 PDZRN4 ENSA NEK7
DKK3 NELFE CFAP299 TSPAN31 SEMA3E CELSR3 WASF1 PARP9 IQCB1 SLC7A14 DGKB NHLRC2 GALNT4 LYPD4 HLTF CIMIP2B TIMP2 ANXA2 GEMIN5 ELFN1 GGA2 TTPA CIC MPP2 CPNE6
DEPDC7 EXOC4 RAB26 ACTR3 GCA DAO A4GNT CSF2RA GLYCTK SNTG1 PITPNM2 TRIQK PRDM14 NUP93 SPACA1 A4GALT ZNF25 MTNAP1 SNX5 SRGAP3 RHOQ SLC22A17 NFIL3 COL27A1 CYB5R4
GLG1 DNMT1 RPP25 UCHL5 BYSL SCG3 DPP3 CXCL12 CRTAC1 BTK SCARB1 ESYT3 TAMM41 HEXB ACIN1 SMURF2 HTR5A WFIKKN1 NSMCE1 STMN1 NSDHL OPTC BCORL1 SLITRK4 FXYD6
TEAD1 GMDS BMPR1A DCAF7 MYLIP ASPM C1orf115 GPR26 SIPA1L1 PYGB NETO1 ABL1 ADGRG4 CACNG8 ABCG8 MRPL50 SERPINI1 SUPT6H GCNT1 BTG1 OTULINL MPZL2 LAIR1 BOLL ACAD10
CCBE1 GOLPH3L PSMB10 CD300E C12orf57 RIGI EFEMP1 RHPN2 GNB2 PIGC PRPF40B UPF3A MROH9 IL1R2 DTNBP1 KHDRBS2 SUSD4 SLC30A10
